Organism: Homo sapiens
Source: DIANA-TarBase v9 (part 5 of 5)

Targets supported by PAR-CLIP, continued:
MIGA2, MIIP, MINDY1, MINPP1, MKRN3, MMACHC, MMP10, MMP24OS, MOXD1, MPL, MPP2, MRM2, MROH6, MRPL14, MRPL19, MRPL27, MRPL37, MRPL43, MRPL49, MRPS18B, MRTFA, MSI2, MSMP, MSRB1, MSX1,
MTA1, MTCH1, MTERF3, MTG2, MTPAP, MTRFR, MUC5B, MVB12B, MX1, MXD1, MXD3, MYG1, MYH14, MYLK3, MYO15A, MYO18B, MYO1F, MYO1G, MYOCD, MYRF, NAB2, NABP2, NAPRT, NAXD, NCOR1,
NCSTN, NDE1, NDEL1, NDUFA11, NDUFAF1, NDUFB10, NDUFS2, NDUFS6, NDUFV2, NECTIN2, NELFE, NEMP2, NEURL4, NFE2L2, NFIL3, NFKBIA, NGEF, NHSL1, NIP7, NKIRAS2, NKX2-1, NKX3-1, NKX6-1, NLRP1, NMU,
NOA1, NOD1, NOL12, NOS3, NPDC1, NPM1, NPM3, NPR1, NPW, NPY1R, NR1I2, NR5A1, NRG1, NSDHL, NSMF, NTAQ1, NUCLEOLIN, NUDC, NUMA1, NUP43, NUPR1, NXF1, NXPE1, OAS2, OAZ1,
OGFR, ONECUT2, OOEP, OPA3, OPLAH, ORAI1, OTOP2, OTUD5, P2RY6, P4HA1, PABPC4L, PADI2, PAFAH1B3, PAGR1, PAK1, PAK6, PALD1, PAPLN, PARD6B, PARP1, PARP16, PASK, PAX2, PAXX, PCBP4,
PCDHB11, PCGF2, PCNP, PCNX4, PCSK5, PCYT1A, PDCD6, PDE4A, PDE4D, PDRG1, PEA15, PEF1, PEMT, PER3, PEX2, PEX6, PFKFB2, PGM1, PHF14, PHF21A, PHRF1, PIDD1, PIGC, PIGF, PIGL,
PIP5KL1, PKMYT1, PKN3, PKP1, PKP3, PKP4, PLCB2, PLCH2, PLCL2, PLEKHO2, PLIN3, PLPP5, PMAIP1, PNKD, POGK, POGLUT3, POLDIP3, POLR1G, POLR2A, POLR3D, POLR3E, POMP, POP7, POU6F1, PPIL2,
PPL, PPM1B, PPOX, PPP1CA, PPP1R13L, PPP1R16A, PPP1R3C, PPP1R3E, PPP3CA, PPP3R1, PRCC, PRCP, PRDM1, PRDM10, PRDM11, PRG4, PRLHR, PROCR, PRR14, PRSS22, PRSS56, PRSS8, PSMA2, PSMB10, PSMC4,
PSMD6, PSME2, PSME3IP1, PSMF1, PTCD2, PTGDS, PTGES2, PTPRS, PTPRU, PUF60, PUS3, QTMAN, QTRT2, R3HDM4, RAB11A, RAB11FIP5, RAB14, RAB15, RAB24, RAB3D, RAB4A, RACK1, RAD9A, RALBP1, RALGDS,
RANBP1, RAPH1, RARRES1, RARS2, RASGRF1, RASSF3, RAVER2, RBL2, RBM3, RBM38, RBM8A, RBMX, RBPMS2, RCAN3, RCBTB2, RCC1L, RCN2, RECQL4, REST, RFNG, RFTN1, RGL3, RGP1, RHOT2, RIMKLA,
RIMKLB, RIPK3, RMDN2, RMI2, RNASEH2C, RNASEL, RNF166, RNF169, RNF187, RNF229, RNF34, RNF4, ROGDI, RPL22, RPL23A, RPL28, RPL7A, RPLP2, RPP14, RPS15, RPS29, RRN3, RRP7A, RSBN1L, RSPH9,
RSPO4, RUVBL2, S100A4, S1PR1, SAFB, SALL3, SAMD10, SAMD4B, SAP30L, SARM1, SARS2, SART3, SAT2, SBF1, SCAMP2, SCAMP5, SCARB1, SDC1, SDCCAG8, SDF2, SDK1, SEC22C, SEM1, SEMA4G, SEMA7A,
SETD7, SETDB2, SF1, SF3A3, SFPQ, SFSWAP, SGCB, SH2B1, SH2D3A, SH2D4A, SH3GL1, SH3GLB2, SH3PXD2B, SHARPIN, SHC1, SHISA4, SHROOM1, SIAH1, SIGIRR, SIGLEC5, SIM2, SIMC1, SIPA1, SIRT4, SIRT7,
SIX2, SKIC8, SLC16A5, SLC22A31, SLC25A19, SLC25A23, SLC25A42, SLC26A10P, SLC27A1, SLC2A4RG, SLC2A6, SLC35E1, SLC35G1, SLC35G2, SLC35H1, SLC36A2, SLC37A4, SLC39A11, SLC39A7, SLC47A1, SLC6A16, SLC6A19, SLC7A4, SLC9A3, SMARCB1,
SMARCD2, SMCO2, SMIM29, SMIM7, SMTN, SMU1, SNAPC5, SNN, SNRK, SNRNP27, SNRPA, SNU13, SNX18, SNX8, SOAT1, SOCS2, SOWAHB, SOX12, SP100, SP6, SPACA9, SPAG1, SPART, SPATA2, SPATA33,
SPECC1, SPG21, SPIDR, SPMIP8, SPOCD1, SPOCK1, SPTSSA, SRCIN1, SRGAP2, SRI, SRPX2, SRRT, SSR1, ST3GAL1, ST3GAL2, STARD10, STARD7, STAT6, STEAP2, STEAP4, STK17B, STMN1, STMP1, STPG2, STRIP1,
STX10, STX12, STX5, STX6, SUPT4H1, SUPT5H, SURF6, SUSD2, SWSAP1, SYNGR2, SYNGR3, SYNJ2BP, SYVN1, SZRD1, TAF1C, TAF7, TAF9, TAP1, TARS2, TAS1R3, TAX1BP1, TBC1D16, TBC1D31, TBX18, TCF20,
TCIM, TCIRG1, TDRD9, TDRP, TEAD4, TENT5A, TEPSIN, TERF2IP, TEX13D, TEX261, THAP4, THEMIS2, TIFA, TIMM50, TIMM9, TIMMDC1, TINCR, TIPIN, TJAP1, TLR10, TMBIM4, TMC4, TMED4, TMEM123, TMEM129,
TMEM132A, TMEM132E, TMEM138, TMEM139, TMEM140, TMEM168, TMEM170A, TMEM185A, TMEM190, TMEM192, TMEM198, TMEM200B, TMEM216, TMEM222, TMEM242, TMEM44, TMEM86B, TMX2, TNFAIP3, TNFRSF10D, TNFRSF18, TNK1, TNRC6A, TOM1, TOP6BL,
TOX2, TP53I11, TP53INP2, TRAF7, TRAPPC4, TRIM11, TRIM14, TRIM25, TRIM29, TRIM39-RPP21, TRIM4, TRIM41, TRIM44, TRIM58, TRIM59, TRIM66, TRIP10, TRMT10A, TSEN54, TSPAN33, TSPYL4, TSR2, TSTD2, TTBK2, TTC5,
TTC7A, TTC7B, TTLL4, TUBA4A, TUBGCP4, TUBGCP6, TUFM, TULP4, TUSC3, TXNL1, UBB, UBE2D1, UBE2D2, UBE2E3, UFC1, UFSP2, UHRF1, UMOD, UQCR11, URM1, UROS, USP21, USP44, UTS2R, VAMP2,
VAV2, VKORC1L1, VPS51, WDR20, WDR4, WDR82, WIPF2, WNT7B, WSB2, XKR6, XRN1, YJU2, ZBBX, ZBED4, ZBED5, ZBTB22, ZBTB3, ZBTB38, ZBTB4, ZBTB7B, ZC3HAV1, ZC3HC1, ZDHHC5, ZDHHC8, ZDHHC9,
ZFP1, ZFP30, ZFPM1, ZFTRAF1, ZFYVE16, ZFYVE19, ZHX2, ZMAT2, ZMAT3, ZMYM3, ZNF124, ZNF200, ZNF212, ZNF217, ZNF24, ZNF280D, ZNF316, ZNF318, ZNF324, ZNF324B, ZNF343, ZNF346, ZNF391, ZNF397, ZNF432,
ZNF445, ZNF468, ZNF48, ZNF480, ZNF503, ZNF513, ZNF514, ZNF555, ZNF559, ZNF562, ZNF567, ZNF584, ZNF619, ZNF621, ZNF625, ZNF626, ZNF629, ZNF646, ZNF653, ZNF678, ZNF689, ZNF691, ZNF697, ZNF701, ZNF706,
ZNF713, ZNF714, ZNF736, ZNF740, ZNF746, ZNF774, ZNF775, ZNF81, ZNF850, ZNF880, ZSCAN2, ZSCAN25, ZSCAN29, ZSCAN30, ZSCAN31, ZSWIM1, ZXDC

Targets supported by PAR-CLIP, RNA-Seq (38):
- XPR1 (xenotropic and polytropic retrovirus receptor 1)
- FPGS (folylpolyglutamate synthase)
- NECTIN1 (nectin cell adhesion molecule 1)
- SLC36A1 (solute carrier family 36 member 1)
- UNC13D (unc-13 homolog D)
- FGFRL1 (fibroblast growth factor receptor like 1)
- LGMN (legumain)
- B4GALT2 (beta-1,4-galactosyltransferase 2)
- P3H2 (prolyl 3-hydroxylase 2)
- PUSL1 (pseudouridine synthase like 1)
- WDR77 (WD repeat domain 77)
- GFPT2 (glutamine--fructose-6-phosphate transaminase 2)
- PPP1R14B (protein phosphatase 1 regulatory inhibitor subunit 14B)
- CHTF8 (chromosome transmission fidelity factor 8)
- LGR6 (leucine rich repeat containing G protein-coupled receptor 6)
- CDKN1C (cyclin dependent kinase inhibitor 1C)
- SUMO3 (small ubiquitin like modifier 3)
- KLF16 (KLF transcription factor 16)
- DSEL (dermatan sulfate epimerase like)
- NELFA (negative elongation factor complex member A)
- GAS2L1 (growth arrest specific 2 like 1)
- TNIP2 (TNFAIP3 interacting protein 2)
- N4BP1 (NEDD4 binding protein 1)
- TMBIM1 (transmembrane BAX inhibitor motif containing 1)
- TMEM39B (transmembrane protein 39B)
- CACHD1 (cache domain containing 1)
- PIM2 (Pim-2 proto-oncogene, serine/threonine kinase)
- VCL (vinculin)
- TRIB3 (tribbles pseudokinase 3)
- BTBD6 (BTB domain containing 6)
- CLDN4 (claudin 4)
- SEMA3A (semaphorin 3A)
- SYS1 (SYS1 golgi trafficking protein)
- AMIGO2 (adhesion molecule with Ig like domain 2)
- CDK4 (cyclin dependent kinase 4)
- TMEM258 (transmembrane protein 258)
- CTDSP1 (CTD small phosphatase 1)
- PISD (phosphatidylserine decarboxylase)

Targets supported by PAR-CLIP, RNA-Seq, pSILAC (7):
CDIPT DKC1 HSPA5 MPDU1 PAFAH1B2 TMBIM6 TXN2

Targets supported by PAR-CLIP, RNA-Seq, qCLASH (10):
B3GALT6, CDC34, CMTM3, IRAK2, MAP2K3, MAP2K7, MRPL40, MT1E, OTUB1, RNF126

Targets supported by PAR-CLIP, pSILAC (50):
- EIF3K (eukaryotic translation initiation factor 3 subunit K)
- TRUB2 (TruB pseudouridine synthase family member 2)
- WARS1 (tryptophanyl-tRNA synthetase 1)
- CLNS1A (chloride nucleotide-sensitive channel 1A)
- NACA (nascent polypeptide associated complex subunit alpha)
- CIAO2B (cytosolic iron-sulfur assembly component 2B)
- TGFBI (transforming growth factor beta induced)
- GPAM (glycerol-3-phosphate acyltransferase, mitochondrial)
- TUBA1C (tubulin alpha 1c)
- DCUN1D5 (defective in cullin neddylation 1 domain containing 5)
- RPL10 (ribosomal protein L10)
- PRPSAP1 (phosphoribosyl pyrophosphate synthetase associated protein 1)
- RPRD1B (regulation of nuclear pre-mRNA domain containing 1B)
- KPNA2 (karyopherin subunit alpha 2)
- AHNAK2 (AHNAK nucleoprotein 2)
- USP7 (ubiquitin specific peptidase 7)
- ZNRD2 (zinc ribbon domain containing 2)
- UTP4 (UTP4 small subunit processome component)
- EIF3I (eukaryotic translation initiation factor 3 subunit I)
- RPS12 (ribosomal protein S12)
- SQSTM1 (sequestosome 1)
- IMPDH2 (inosine monophosphate dehydrogenase 2)
- NLE1 (notchless homolog 1)
- MRPS25 (mitochondrial ribosomal protein S25)
- DSP (desmoplakin)
- TELO2 (telomere maintenance 2)
- GTF3C1 (general transcription factor IIIC subunit 1)
- GLT8D1 (glycosyltransferase 8 domain containing 1)
- ACOT8 (acyl-CoA thioesterase 8)
- RPL3 (ribosomal protein L3)
- PELO (pelota mRNA surveillance and ribosome rescue factor)
- ENSG00000198211
- ENY2 (ENY2 transcription and export complex 2 subunit)
- TACO1 (translational activator of cytochrome c oxidase I)
- TMEM41A (transmembrane protein 41A)
- RBM6 (RNA binding motif protein 6)
- PRKAR1A (protein kinase cAMP-dependent type I regulatory subunit alpha)
- DHX8 (DEAH-box helicase 8)
- MALSU1 (mitochondrial assembly of ribosomal large subunit 1)
- TTF2 (transcription termination factor 2)
- BYSL (bystin like)
- EIF2B5 (eukaryotic translation initiation factor 2B subunit epsilon)
- PLCXD2 (phosphatidylinositol specific phospholipase C X domain containing 2)
- RPL27A (ribosomal protein L27a)
- NOP14 (NOP14 nucleolar protein)
- PPAN-P2RY11 (PPAN-P2RY11 readthrough)
- MRPL21 (mitochondrial ribosomal protein L21)
- SNRPB2 (small nuclear ribonucleoprotein polypeptide B2)
- SGTA (small glutamine rich tetratricopeptide repeat co-chaperone alpha)
- FNTA (farnesyltransferase, CAAX box, subunit alpha)

Targets supported by PAR-CLIP, pSILAC, qCLASH (14):
- EEF1G (eukaryotic translation elongation factor 1 gamma)
- DDX54 (DEAD-box helicase 54)
- RFT1 (RFT1 glycolipid translocator homolog)
- FDXR (ferredoxin reductase)
- EEF1A1 (eukaryotic translation elongation factor 1 alpha 1)
- DNAJA2 (DnaJ heat shock protein family (Hsp40) member A2)
- NDUFA9 (NADH:ubiquinone oxidoreductase subunit A9)
- AIFM2 (AIF family member 2, ferroptosis suppressor)
- NARS1 (asparaginyl-tRNA synthetase 1)
- RPL13 (ribosomal protein L13)
- RRP15 (ribosomal RNA processing 15 homolog)
- SMPD4 (sphingomyelin phosphodiesterase 4)
- XPNPEP3 (X-prolyl aminopeptidase 3)
- MLLT1 (MLLT1 super elongation complex subunit)

Targets supported by PAR-CLIP, qCLASH (150):
- FGD4 (FYVE, RhoGEF and PH domain containing 4)
- VPS37B (VPS37B subunit of ESCRT-I)
- ARPC2 (actin related protein 2/3 complex subunit 2)
- LONP2 (lon peptidase 2, peroxisomal)
- ADAMTS5 (ADAM metallopeptidase with thrombospondin type 1 motif 5)
- USP38 (ubiquitin specific peptidase 38)
- LIMD2 (LIM domain containing 2)
- ISY1 (ISY1 spliceosome associated protein)
- RNF11 (ring finger protein 11)
- TADA2B (transcriptional adaptor 2B)
- BCL2L1 (BCL2 like 1)
- RPUSD3 (RNA pseudouridine synthase D3)
- MT-ND6 (mitochondrially encoded NADH dehydrogenase 6)
- NAA30 (N-alpha-acetyltransferase 30, NatC catalytic subunit)
- ARHGAP45 (Rho GTPase activating protein 45)
- PPP1R37 (protein phosphatase 1 regulatory subunit 37)
- ERF (ETS2 repressor factor)
- USF2 (upstream transcription factor 2, c-fos interacting)
- EVPL (envoplakin)
- ISY1-RAB43 (ISY1-RAB43 readthrough)
- TSR3 (TSR3 ribosome maturation factor)
- HELLS (helicase, lymphoid specific)
- YY1 (YY1 transcription factor)
- EIF4A3 (eukaryotic translation initiation factor 4A3)
- ZSWIM3 (zinc finger SWIM-type containing 3)
- LAPTM4A (lysosomal protein transmembrane 4 alpha)
- TMEM54 (transmembrane protein 54)
- SRGAP2C (SLIT-ROBO Rho GTPase activating protein 2C)
- AQR (aquarius intron-binding spliceosomal factor)
- RNF25 (ring finger protein 25)
- BCL2L11 (BCL2 like 11)
- CCDC85B (coiled-coil domain containing 85B)
- MYO1E (myosin IE)
- CCDC9B (coiled-coil domain containing 9B)
- PPP2CA (protein phosphatase 2 catalytic subunit alpha)
- TCFL5 (transcription factor like 5)
- ABTB2 (ankyrin repeat and BTB domain containing 2)
- ARHGEF7 (Rho guanine nucleotide exchange factor 7)
- DENND1A (DENN domain containing 1A)
- NDUFC2 (NADH:ubiquinone oxidoreductase subunit C2)
- CEP170B (centrosomal protein 170B)
- POP5 (POP5 ribonuclease P/MRP subunit)
- CCNQ (cyclin Q)
- SRP14 (signal recognition particle 14)
- ZDHHC24 (zDHHC palmitoyltransferase 24)
- PKDCC (protein kinase domain containing, cytoplasmic)
- EPHB4 (EPH receptor B4)
- PSAP (prosaposin)
- EPHB3 (EPH receptor B3)
- VARS1 (valyl-tRNA synthetase 1)
- MT-CO2 (mitochondrially encoded cytochrome c oxidase II)
- RPL35 (ribosomal protein L35)
- RYR3 (ryanodine receptor 3)
- RABGGTA (Rab geranylgeranyltransferase subunit alpha)
- ZNF367 (zinc finger protein 367)
- KDM5C (lysine demethylase 5C)
- NELFCD (negative elongation factor complex member C/D)
- IAH1 (isoamyl acetate hydrolyzing esterase 1 (putative))
- SGSH (N-sulfoglucosamine sulfohydrolase)
- EXOSC10 (exosome component 10)
- MYL6 (myosin light chain 6)
- TIMM44 (translocase of inner mitochondrial membrane 44)
- OTULIN (OTU deubiquitinase with linear linkage specificity)
- ABRAXAS1 (abraxas 1, BRCA1 A complex subunit)
- MAP3K4 (mitogen-activated protein kinase kinase kinase 4)
- MRPL17 (mitochondrial ribosomal protein L17)
- MTHFR (methylenetetrahydrofolate reductase)
- UBXN2B (UBX domain protein 2B)
- SSH1 (slingshot protein phosphatase 1)
- NPLOC4 (NPL4 homolog, ubiquitin recognition factor)
- RPL41 (ribosomal protein L41)
- CXCR5 (C-X-C motif chemokine receptor 5)
- DNAJA3 (DnaJ heat shock protein family (Hsp40) member A3)
- CRTAP (cartilage associated protein)
- CCT7 (chaperonin containing TCP1 subunit 7)
- PFN1 (profilin 1)
- GPI (glucose-6-phosphate isomerase)
- SGPP2 (sphingosine-1-phosphate phosphatase 2)
- EPN1 (epsin 1)
- PFKP (phosphofructokinase, platelet)
- RPL39 (ribosomal protein L39)
- ENSG00000285304
- ATG4B (autophagy related 4B cysteine peptidase)
- MKNK2 (MAPK interacting serine/threonine kinase 2)
- PSMD3 (proteasome 26S subunit, non-ATPase 3)
- TNS3 (tensin 3)
- DHX15 (DEAH-box helicase 15)
- COXFA4 (cytochrome c oxidase associated subunit FA4)
- WIZ (WIZ zinc finger)
- MRPL42 (mitochondrial ribosomal protein L42)
- USP5 (ubiquitin specific peptidase 5)
- WDR45B (WD repeat domain 45B)
- INO80C (INO80 complex subunit C)
- EEF1AKMT4 (EEF1A lysine methyltransferase 4)
- KHSRP (KH-type splicing regulatory protein)
- CAMSAP3 (calmodulin regulated spectrin associated protein family member 3)
- RPS24 (ribosomal protein S24)
- STK36 (serine/threonine kinase 36)
- GALNT2 (polypeptide N-acetylgalactosaminyltransferase 2)
- BAIAP2 (BAR/IMD domain containing adaptor protein 2)
- RAB13 (RAB13, member RAS oncogene family)
- EIF3B (eukaryotic translation initiation factor 3 subunit B)
- RUFY3 (RUN and FYVE domain containing 3)
- PI4K2A (phosphatidylinositol 4-kinase type 2 alpha)
- PTPN23 (protein tyrosine phosphatase non-receptor type 23)
- SECISBP2L (SECIS binding protein 2 like)
- KRT19 (keratin 19)
- MBD4 (methyl-CpG binding domain 4, DNA glycosylase)
- TIMM10B (translocase of inner mitochondrial membrane 10B)
- SPNS1 (SPNS lysolipid transporter 1, lysophospholipid)
- MRPS15 (mitochondrial ribosomal protein S15)
- RPS16 (ribosomal protein S16)
- INTS2 (integrator complex subunit 2)
- ZDHHC18 (zDHHC palmitoyltransferase 18)
- TRIAP1 (TP53 regulated inhibitor of apoptosis 1)
- GPR108 (G protein-coupled receptor 108)
- NOC2L (NOC2 like nucleolar associated transcriptional repressor)
- MPZL1 (myelin protein zero like 1)
- ZNF460 (zinc finger protein 460)
- RPA2 (replication protein A2)
- PRKRA (protein activator of interferon induced protein kinase EIF2AK2)
- TRIM56 (tripartite motif containing 56)
- HIF1AN (hypoxia inducible factor 1 subunit alpha inhibitor)
- XRCC6 (X-ray repair cross complementing 6)
- SMC1A (structural maintenance of chromosomes 1A)
- ARSB (arylsulfatase B)
- THUMPD3 (THUMP domain 3 tRNA guanosine methyltransferase)
- ATP10A (ATPase phospholipid transporting 10A (putative))
- MRPL44 (mitochondrial ribosomal protein L44)
- MAPK8IP2 (mitogen-activated protein kinase 8 interacting protein 2)
- RPL8 (ribosomal protein L8)
- FAM110C (family with sequence similarity 110 member C)
- KIAA0930 (KIAA0930)
- E2F2 (E2F transcription factor 2)
- CD79A (CD79a molecule)
- NDUFV1 (NADH:ubiquinone oxidoreductase core subunit V1)
- GNAT1 (G protein subunit alpha transducin 1)
- SPR (sepiapterin reductase)
- MCUR1 (mitochondrial calcium uniporter regulator 1)
- RNF7 (ring finger protein 7)
- CEP78 (centrosomal protein 78)
- ANKRD13C (ankyrin repeat domain 13C)
- C1orf226 (chromosome 1 open reading frame 226)
- H1-4 (H1.4 linker histone, cluster member)
- STIMATE (STIM activating enhancer)
- PARN (poly(A)-specific ribonuclease)
- UPF1 (UPF1 RNA helicase and ATPase)
- WNK2 (WNK lysine deficient protein kinase 2)
- QRSL1 (glutaminyl-tRNA amidotransferase subunit QRSL1)
- MBD3 (methyl-CpG binding domain protein 3)

Targets supported by RNA-Seq (44):
- AQP1 (aquaporin 1 (Colton blood group))
- BCL2L12 (BCL2 like 12)
- BCL2L2-PABPN1 (BCL2L2-PABPN1 readthrough)
- BMERB1 (bMERB domain containing 1)
- COMMD3-BMI1 (COMMD3-BMI1 readthrough)
- CRIP2 (cysteine rich protein 2)
- CSTB (cystatin B)
- DLX2 (distal-less homeobox 2)
- DNLZ (DNL-type zinc finger)
- DRAM1 (DNA damage regulated autophagy modulator 1)
- DUS3L (dihydrouridine synthase 3 like)
- DYNLT4 (dynein light chain Tctex-type 4)
- FOXL1 (forkhead box L1)
- FSTL3 (follistatin like 3)
- HRURF (HR upstream open reading frame)
- HTD2 (hydroxyacyl-thioester dehydratase type 2)
- HTR1D (5-hydroxytryptamine receptor 1D)
- HTRA3 (HtrA serine peptidase 3)
- IER5L (immediate early response 5 like)
- KMT5A (lysine methyltransferase 5A)
- MAFA (MAF bZIP transcription factor A)
- METTL16 (methyltransferase 16, RNA N6-adenosine)
- MICA (MHC class I polypeptide-related sequence A)
- MYADM (myeloid associated differentiation marker)
- NEURL1 (neuralized E3 ubiquitin protein ligase 1)
- PID1 (phosphotyrosine interaction domain containing 1)
- PLK3 (polo like kinase 3)
- PSMG3 (proteasome assembly chaperone 3)
- PWP2 (PWP2 small subunit processome component)
- RASSF9 (Ras association domain family member 9)
- RGS19 (regulator of G protein signaling 19)
- RUMY3 (RUMY family member 3)
- S1PR3 (sphingosine-1-phosphate receptor 3)
- SLX1A (structure-specific endonuclease subunit SLX1A)
- SNAI1 (snail family transcriptional repressor 1)
- SOCS1 (suppressor of cytokine signaling 1)
- STAC (SH3 and cysteine rich domain)
- TBCE (tubulin folding cofactor E)
- TIMP4 (TIMP metallopeptidase inhibitor 4)
- TVP23C-CDRT4 (TVP23C-CDRT4 readthrough)
- UNKL (unk like zinc finger)
- ZNF628 (zinc finger protein 628)
- ZNF787 (zinc finger protein 787)
- ZNG1F (Zn regulated GTPase metalloprotein activator 1F)

Targets supported by RNA-Seq, pSILAC (8):
- EMC6 (ER membrane protein complex subunit 6)
- HIGD1A (HIG1 hypoxia inducible domain family member 1A)
- MLLT11 (MLLT11 transcription factor 7 cofactor)
- MORF4L1 (mortality factor 4 like 1)
- PHLDA2 (pleckstrin homology like domain family A member 2)
- SDHAF2 (succinate dehydrogenase complex assembly factor 2)
- SNRPA1 (small nuclear ribonucleoprotein polypeptide A')
- UQCC3 (ubiquinol-cytochrome c reductase complex assembly factor 3)

Targets supported by RNA-Seq, qCLASH (10):
EPDR1, F8A2, F8A3, FAAP100, HGH1, JUNB, MEX3D, RSPO3, SSTR1, TTC38

Targets supported by pSILAC (77):
AK2, ARHGAP27P1-BPTFP1-KPNA2P3, ASB6, ATP8A2, C17orf75, C1orf56, CCPG1, CCT6B, CD55, CDKN2A, COA6, COPS5, CYCS, DCAF13, DIABLO, EIF3C, EIF3F, F2, GPATCH4, GRPEL2, GRWD1, GSTM4, GTPBP8, HSD17B8, HTRA1,
HYAL3, IWS1, KIN, LAMB3, LAMTOR2, LAMTOR5, LSM10, LUC7L, MEPCE, MIX23, MRM3, MRPL12, MRPL20P1, MRPS14, MRPS31, MRPS35, MTHFD1L, NAA10, NT5C3A, PCK2, PEX14, PPAN, PSMD12, PSPH, PTRH1,
QSOX2, RIOX2, RPL10L, RPL17P39, RPL30, RPL4, RPL6, RPL9P14, RPS25, RRP36, RRP9, SELENOF, SLC4A1AP, SLIRP, SMAD1, SMAD5, SNX15, SRP19, STX4, THEM4, TIMM17A, TMEM126A, UTP14A, WDR18, WNT5A,
YARS2, ZNF598

Targets supported by pSILAC, qCLASH (11):
- FTL (ferritin light chain)
- YBX3 (Y-box binding protein 3)
- SARS1 (seryl-tRNA synthetase 1)
- RPL12 (ribosomal protein L12)
- FTH1 (ferritin heavy chain 1)
- RPS3A (ribosomal protein S3A)
- GTF3C4 (general transcription factor IIIC subunit 4)
- SEC11A (SEC11 homolog A, signal peptidase complex subunit)
- RPL9 (ribosomal protein L9)
- SLC25A6 (solute carrier family 25 member 6)
- RPS27 (ribosomal protein S27)

Targets supported by qCLASH (330):
NASP, GPRIN2, MT-CYB, UCHL1, TRMT61A, AGPS, MAP4K5, FBLN1, TLE5, ENSG00000255508, GGNBP2, VSIG10, METTL14, TMT1B, LRP6, RPL37A, FGF13, LSM4, RANBP10, PIGU, SCRN2, GSTT2B, PLCG2, MAGOH, TMEM18,
NDUFB6, ACTR3B, BX664615.2, PUS1, TRIM38, DGKZ, SEC14L6, H3C3, UBTD2, FECH, HOXA11, PTPN6, RPL18A, KCTD3, CAPN1, BCAR1, ANKMY2, HNF1B, MIF, BORCS7-ASMT, SBDS, RPS18, ENSG00000261147, ATP5MG, GORAB,
REXO4, MGRN1, ENSG00000256861, CNTNAP3B, KRT23, CCSAP, GMPPA, XRCC1, CBR1, SLC15A2, DTWD2, ZNF699, CC2D1A, COX5B, EHBP1L1, NKX2-3, EFNA4, TMEM107, ADAMTS9, LSM7, ACTR6, PAIP1, GADD45A, ENSG00000267120, CENPM,
ENSG00000289517, FBRSL1, GTF3C5, TMEM208, RPL11, PSRC1, LRCH1, SHPK, PSMD13, LGR4, PARP15, HSP90B1, H2AC18, CCDC142, MT-ND4, GTF3C6, RFXAP, SLC25A43, GOLGA8J, RGS20, AZGP1, RNF103, PITPNM1, ZNF70, ENSG00000285641,
MOSPD2, TXNDC11, EEFSEC, MYBBP1A, LY75, H2AC19, CREB3L2, H4C15, WBP2, RABL6, ENSG00000288000, SOCS3, FGD2, NECAP2, MGST2, RAB5IF, RTEL1-TNFRSF6B, PSMB4, MTX1, GPSM1, LYPLA1, AGBL5, SCCPDH, RPS6KB2, ARPC4,
MXRA8, GLTP, MT-ND4L, TXNIP, C8orf33, UACA, PCYOX1, NLRP13, HMGN2, S100A1, ZNF625-ZNF20, ABHD3, ATP11B, KCNK3, PREX2, ZC3H4, ENSG00000284946, ACD, EMB, LAS1L, MED15, HCN2, LPXN, PTGER2, ERO1A,
CTH, PAQR4, CLCF1, TRMT2A, MRS2, LCMT1, SDHAF1, DERA, ARHGAP10, TNFRSF11A, RTKN2, PMPCA, MTA2, PRSS38, DCAF12L1, ALYREF, XDH, PDCD2L, ARHGAP31, H4C5, IGFN1, PRPF38A, SMIM10L3, PRUNE1, WIPI1,
LEF1, TAF10, OGG1, ZXDA, NUDT4, SS18L1, EIF5AL1, IRAG2, TMSB4X, SPA17, ENSG00000256206, APPL1, GID4, COL11A1, PGAM1, ENO4, ENSG00000261915, FMNL1, EPS8L1, SNAI2, ABHD12, CDHR1, RHEBL1, ZNHIT2, ARHGEF40,
MED20, LRRC40, DNMT1, ATP1B3, H2AC25, GSG1, USP48, ARHGEF26, BAX, STK25, TIMCC, SUPT20HL1, GALK1, CPOX, RPS17, SAMTOR, SPRED3, ZNF530, H4C3, BAG2, FRAT2, NEB, REXO2, CPNE5, FAM89A,
TRMT44, GPX4, POGLUT2, TSPAN17, ZBED2, ALDH16A1, KDELR1, PEX5, CNEP1R1, ENSG00000282988, LRPAP1, PHC1, MT-CO3, GDI1, MCM10, ARL16, CDC16, YLPM1, LGALS4, FAM32A, EXOSC1, RTF2, DSC2, CSTF2T, DAZ2,
PIKFYVE, KDM5A, SOX4, BTBD8, CYTL1, MIPEP, JAZF1, FCRLA, PFKFB3, ATXN10, ZIC2, CFAP20, CNN2, TMA7, DSG3, MORC4, DYNLT1, TUBA4B, BRD8, CASP4, NABP1, TLCD5, NOTUM, ILDR2, FCHSD1,
INSL6, RGPD6, RPS28, H2BC8, PGAM4, SLC25A33, CMTM6, CCDC87, MT-ATP6, SLC28A3, RIMBP3B, HOGA1, SENP7, CDC73, APOLD1, ORC5, ACER3, RBPMS, NUMBL, THAP11, RIMBP3, WNT2B, CD300LG, EDEM1, SPATA18,
PRDM5, FOXO3, TGDS, MAGOHB, MT-ND5, PPP1R8, METTL24, AP1S1, ENSG00000262660, PAX8, HGS, VPS26B, ENSG00000264324, MAB21L3, SPATA2L, MIOX, H3C2, ENSG00000249967, SCPEP1, QRFPR, FUOM, CSTF3, VAV3, TPI1, SRGAP2B,
ZNF728, VHL, CYTH3, NOMO3, GPT2

microRNA: hsa-miR-16-5p
